Organism: Bos taurus
Source: Gene Ontology annotations
Aspect: molecular function
Evidence codes: IEA electronic annotation

Genes annotated directly: enables, IEA (5):
- ERCC4 (ERCC excision repair 4, endonuclease catalytic subunit)
- ERCC1 (ERCC excision repair 1, endonuclease non-catalytic subunit)
- RUVBL2 (RuvB like AAA ATPase 2)
- RUVBL1 (RuvB like AAA ATPase 1)
- NOP58 (NOP58 ribonucleoprotein)

GO term: TFIID-class transcription factor complex binding
Binding to a general RNA polymerase II transcription factor belonging to the TFIID complex, one of the factors involved in formation of the preinitiation complex (PIC) by RNA polymerase II.
Identifier: GO:0001094
Synonyms: TFIID-class transcription factor binding
Parent terms: is a RNA polymerase II general transcription initiation factor binding
